Organism: Homo sapiens
Source: Enrichr library Virus-Host PPI P-HIPSTer 2020
Set type: human proteins that interact, or are predicted to interact, with a virus or viral protein
Resource: http://phipster.org/

Genes (65):
- VCAM1 (vascular cell adhesion molecule 1)
- AHCY (adenosylhomocysteinase)
- B2M (beta-2-microglobulin)
- GPA33 (glycoprotein A33)
- BAG3 (BAG cochaperone 3)
- GSK3B (glycogen synthase kinase 3 beta)
- YWHAB (tyrosine 3-monooxygenase/tryptophan 5-monooxygenase activation protein beta)
- STAT3 (signal transducer and activator of transcription 3)
- PSMD1 (proteasome 26S subunit, non-ATPase 1)
- UBC (ubiquitin C)
- YWHAH (tyrosine 3-monooxygenase/tryptophan 5-monooxygenase activation protein eta)
- P08107
- APC (APC regulator of Wnt signaling pathway)
- ATP5MC2 (ATP synthase membrane subunit c locus 2)
- MPZL3 (myelin protein zero like 3)
- HGS (hepatocyte growth factor-regulated tyrosine kinase substrate)
- VARS1 (valyl-tRNA synthetase 1)
- YWHAE (tyrosine 3-monooxygenase/tryptophan 5-monooxygenase activation protein epsilon)
- ESR1 (estrogen receptor 1)
- YWHAG (tyrosine 3-monooxygenase/tryptophan 5-monooxygenase activation protein gamma)
- NPM1 (nucleophosmin 1)
- OR10J1 (olfactory receptor family 10 subfamily J member 1)
- TRIM28 (tripartite motif containing 28)
- CTNNB1 (catenin beta 1)
- ARHGEF4 (Rho guanine nucleotide exchange factor 4)
- MPZL1 (myelin protein zero like 1)
- IGSF3 (immunoglobulin superfamily member 3)
- YWHAQ (tyrosine 3-monooxygenase/tryptophan 5-monooxygenase activation protein theta)
- STAT1 (signal transducer and activator of transcription 1)
- SIRPB1 (signal regulatory protein beta 1)
- TRIB3 (tribbles pseudokinase 3)
- IGSF9 (immunoglobulin superfamily member 9)
- YWHAZ (tyrosine 3-monooxygenase/tryptophan 5-monooxygenase activation protein zeta)
- CD7 (CD7 molecule)
- SIRPA (signal regulatory protein alpha)
- RPL35 (ribosomal protein L35)
- UBD (ubiquitin like modifier D)
- ATP5MC3 (ATP synthase membrane subunit c locus 3)
- HSPA5 (heat shock protein family A (Hsp70) member 5)
- CSNK2A1 (casein kinase 2 alpha 1)
- STX3 (syntaxin 3)
- CUL3 (cullin 3)
- GAS7 (growth arrest specific 7)
- RAD23B (RAD23 nucleotide excision repair protein B)
- IGSF8 (immunoglobulin superfamily member 8)
- CDK2 (cyclin dependent kinase 2)
- TAP2 (transporter 2, ATP binding cassette subfamily B member)
- FN1 (fibronectin 1)
- GRB2 (growth factor receptor bound protein 2)
- BAG1 (BAG cochaperone 1)
- HSPA8 (heat shock protein family A (Hsp70) member 8)
- SRC (SRC proto-oncogene, non-receptor tyrosine kinase)
- APP (amyloid beta precursor protein)
- EP300 (EP300 lysine acetyltransferase)
- CUL1 (cullin 1)
- BRCA1 (BRCA1 DNA repair associated)
- ABL1 (ABL proto-oncogene 1, non-receptor tyrosine kinase)
- ATM (ATM serine/threonine kinase)
- TRGV3 (T cell receptor gamma variable 3)
- MSN (moesin)
- SUMO2 (small ubiquitin like modifier 2)
- SFN (stratifin)
- ATP5MC1 (ATP synthase membrane subunit c locus 1)
- CD8A (CD8 subunit alpha)
- HSPA4 (heat shock protein family A (Hsp70) member 4)

Gene set: HBV genotype C HBc protein (gene: C)
